# tubulin-dependent ATPase activity

Organism: Canis lupus familiaris
Source: Gene Ontology annotations
Aspect: molecular function
Evidence codes: IEA electronic annotation

Catalysis of the reaction: ATP + H2O = ADP + phosphate. This reaction requires the presence of a tubulin dimer to accelerate release of ADP and phosphate.

Genes annotated directly (1):
- KIF18A (kinesin family member 18A): enables, IEA

Identifier: GO:0070463
Synonyms: tubulin-activated ATPase activity
Parent terms: is a ATP-dependent activity
